# B cell, Undefined

Organism: Homo sapiens
Source: CellMarker 2.0
Tissue: Undefined
Condition: normal

Marker genes (107):
- CXCR5 (C-X-C motif chemokine receptor 5): reported as CD185; company (PMID )
- IL2RB (interleukin 2 receptor subunit beta): reported as CD122; company (PMID )
- CD38 (CD38 molecule): company (PMID ); experiment (PMID 31776286)
- CD81 (CD81 molecule): company (PMID ); experiment (PMID 32483223)
- NT5E (5'-nucleotidase ecto): reported as CD73; company (PMID ); review (PMID 30565247)
- EBF1 (EBF transcription factor 1): experiment (PMID 32483223)
- FOXO1 (forkhead box O1): experiment (PMID 32483223)
- CD37 (CD37 molecule): experiment (PMID 30559476)
- JCHAIN (joining chain of multimeric IgA and IgM): experiment (PMID 31209336)
- CCR2 (C-C motif chemokine receptor 2): reported as CD192; company (PMID )
- ITGA4 (integrin subunit alpha 4): experiment (PMID 32483223)
- TNFRSF13C (TNF receptor superfamily member 13C): reported as BAFF-R, CD268; company (PMID ); experiment (PMID 35422041)
- ZAP70 (zeta chain of T cell receptor associated protein kinase 70): company (PMID )
- CD86 (CD86 molecule): company (PMID ); experiment (PMID 32483223)
- SPN (sialophorin): reported as CD43; company (PMID )
- PTPRC (protein tyrosine phosphatase receptor type C): reported as B220, CD45, CD45R; company (PMID ); experiment (PMID 32483223)
- LEF1 (lymphoid enhancer binding factor 1): experiment (PMID 32483223)
- CD84 (CD84 molecule): company (PMID )
- IL7R (interleukin 7 receptor): reported as CD127; company (PMID ); experiment (PMID 32483223)
- CD14 (CD14 molecule): company (PMID )
- IL12RB1 (interleukin 12 receptor subunit beta 1): reported as CD212; company (PMID )
- CD3E (CD3 epsilon subunit of T-cell receptor complex): experiment (PMID 31653878)
- GFI1 (growth factor independent 1 transcriptional repressor): experiment (PMID 32483223)
- CD83 (CD83 molecule): company (PMID )
- ITGAX (integrin subunit alpha X): company (PMID )
- CD45RA: company (PMID )
- CCR7 (C-C motif chemokine receptor 7): experiment (PMID 30559476)
- PECAM1 (platelet and endothelial cell adhesion molecule 1): reported as CD31; company (PMID )
- CD78: company (PMID )
- CCR6 (C-C motif chemokine receptor 6): reported as CD196; company (PMID )
- ITGAM (integrin subunit alpha M): company (PMID ); review (PMID 33484008)
- IL2RA (interleukin 2 receptor subunit alpha): reported as CD25; company (PMID ); review (PMID 33484008)
- BCR (BCR activator of RhoGEF and GTPase): company (PMID )
- CR1 (complement C3b/C4b receptor 1 (Knops blood group)): reported as CD35; company (PMID )
- MS4A1 (membrane spanning 4-domains A1): reported as CD20, FMC7; company (PMID ); experiment (PMID 22484020, 25170899, 32034137, 32079690, 32483223, 32769201, 33068522, 34465366, 34587478, 34618691, 35314812); review (PMID 34793975)
- IL-21R: company (PMID )
- CD69 (CD69 molecule): company (PMID )
- CD19 (CD19 molecule): company (PMID ); experiment (PMID 23901121, 31776286, 32079690, 32483223, 32769201, 34618691, 8162087); review (PMID 33495553)
- FCGR2A (Fc gamma receptor IIa): reported as CD32; company (PMID )
- CD70 (CD70 molecule): company (PMID )
- SLAMF1 (signaling lymphocytic activation molecule family member 1): reported as CD150; experiment (PMID 25170899)
- XBP1 (X-box binding protein 1): experiment (PMID 32483223)
- CD40 (CD40 molecule): company (PMID ); experiment (PMID 30559476, 32483223)
- FLT3 (fms related receptor tyrosine kinase 3): company (PMID )
- IL17RA (interleukin 17 receptor A): reported as CD217; company (PMID )
- SLAMF7 (SLAM family member 7): reported as CD319; company (PMID )
- CD79A (CD79a molecule): experiment (PMID 32079690, 32405063, 34587478, 35422041)
- CD68 (CD68 molecule): company (PMID )
- CD48 (CD48 molecule): company (PMID )
- FCGR3A (Fc gamma receptor IIIa): reported as CD16; company (PMID )
- TNF (tumor necrosis factor): experiment (PMID 32483223)
- CTLA4 (cytotoxic T-lymphocyte associated protein 4): reported as CD152; company (PMID )
- CSF1R (colony stimulating factor 1 receptor): reported as CD115; company (PMID )
- CD1C (CD1c molecule): experiment (PMID 32483223)
- PRDM1 (PR/SET domain 1): experiment (PMID 32483223)
- CXCR3 (C-X-C motif chemokine receptor 3): reported as CD183; company (PMID )
- CD320 (CD320 molecule): experiment (PMID 32483223)
- GABPB1 (GA binding protein transcription factor subunit beta 1): experiment (PMID 32483223)
- NFKB1 (nuclear factor kappa B subunit 1): experiment (PMID 32483223)
- PDCD1 (programmed cell death 1): reported as CD279, PD-1; company (PMID )
- CD34 (CD34 molecule): company (PMID )
- CD22 (CD22 molecule): company (PMID ); experiment (PMID 32483223)
- CD2 (CD2 molecule): company (PMID )
- LY9 (lymphocyte antigen 9): reported as CD229; company (PMID )
- ITGB1 (integrin subunit beta 1): experiment (PMID 32483223)
- SDC1 (syndecan 1): reported as CD138; company (PMID ); experiment (PMID 32483223)
- CD24 (CD24 molecule): company (PMID )
- CD9 (CD9 molecule): company (PMID )
- CD79B (CD79b molecule): experiment (PMID 32079690, 34587478)
- PAX5 (paired box 5): experiment (PMID 12360049, 32483223)
- CD431: review (PMID 33484008)
- CD27 (CD27 molecule): company (PMID ); experiment (PMID 31776286, 32483223)
- STAT3 (signal transducer and activator of transcription 3): experiment (PMID 32483223)
- TFRC (transferrin receptor): reported as CD71; review (PMID 33484008)
- CCR4 (C-C motif chemokine receptor 4): reported as CD194; company (PMID )
- IL‐10: review (PMID 33484008)
- TLR4 (toll like receptor 4): reported as CD284; company (PMID )
- CD40LG (CD40 ligand): company (PMID )
- TNFRSF13B (TNF receptor superfamily member 13B): reported as CD267; company (PMID ); experiment (PMID 32483223)
- MHC class II: company (PMID )
- FCER2 (Fc epsilon receptor II): reported as CD23; company (PMID )
- IL18R1 (interleukin 18 receptor 1): reported as CD218a; company (PMID )
- CD45RO: company (PMID )
- BCL11A (BCL11 transcription factor A): experiment (PMID 32483223)
- CCR10 (C-C motif chemokine receptor 10): company (PMID )
- IKZF3 (IKAROS family zinc finger 3): experiment (PMID 32483223)
- SELL (selectin L): reported as CD62L; company (PMID ); experiment (PMID 30559476)
- MB2: experiment (PMID 2281681)
- IgD: company (PMID ); experiment (PMID 31776286)
- CD5 (CD5 molecule): company (PMID )
- IL-13alpha1: company (PMID )
- MME (membrane metalloendopeptidase): reported as CD10; company (PMID ); experiment (PMID 23901121, 8162087)
- CD80 (CD80 molecule): company (PMID )
- PTPRJ (protein tyrosine phosphatase receptor type J): experiment (PMID 32483223)
- CD163 (CD163 molecule): company (PMID )
- IL6ST (interleukin 6 cytokine family signal transducer): reported as CD130; company (PMID )
- TNFRSF1B (TNF receptor superfamily member 1B): reported as TNFR2; review (PMID 33484008)
- IL6R (interleukin 6 receptor): reported as CD126; company (PMID )
- SOX4 (SRY-box transcription factor 4): experiment (PMID 32483223)
- OX40L: company (PMID )
- NGFR (nerve growth factor receptor): reported as CD271; review (PMID 33484008)
- ENTPD1 (ectonucleoside triphosphate diphosphohydrolase 1): reported as CD39; company (PMID )
- TNFRSF9 (TNF receptor superfamily member 9): reported as CD137; company (PMID )
- CR2 (complement C3d receptor 2): reported as CD21; company (PMID ); experiment (PMID 32483223)
- TCF3 (transcription factor 3): experiment (PMID 32483223)
- CD1D (CD1d molecule): company (PMID )
- RAG: company (PMID )

Cell Ontology: CL:0000236
Papers: Histopathological and immunohistochemical studies of polymorphic reticulosis. Yonsei medical journal 1990 (PMID 2281681) | [M3 variant leukemia: clinical and diagnostic features]. Revista da Associacao Medica Brasileira (1992) 1993 (PMID 8162087) | The value of anti-pax-5 immunostaining in routinely fixed and paraffin-embedded sections: a novel pan pre-B and B-cell marker. The American journal of surgical pathology 2002 (PMID 12360049) | Clinical, surgical, and histopathologic outcomes following failed medical abortion. International journal of gynaecology and obstetrics: the official organ of the 2012 (PMID 22484020) | The human fetal lymphocyte lineage: identification by CD27 and LIN28B expression in B cell progenitors. Journal of leukocyte biology 2013 (PMID 23901121) | Cell surface profiling using high-throughput flow cytometry: a platform for biomarker discovery and analysis of cellular heterogeneity. PloS one 2014 (PMID 25170899) | Human microglia regional heterogeneity and phenotypes determined by multiplexed single-cell mass cytometry. Nature neuroscience 2019 (PMID 30559476) | Common variable immune deficiency: Dissection of the variable. Immunological reviews 2019 (PMID 30565247)
